MHC class I NK cell receptor 3DL2 (CD158k)
Therapeutic Target Database, clinical trial target

Gene: KIR3DL2
Synonyms: p70 natural killer cell receptor clone CL5; p70 NK receptor CL5; Natural killerassociated transcript 4; NKAT4; KIR3DL2; CD158k; CD158 antigenlike family member K
Class: Immunoglobulin
Function: Receptor on natural killer (NK) cells for HLA-A alleles. Inhibits the activity of NK cells thus preventing cell lysis.

Drugs by highest clinical status
Phase 2: IPH4102 (antagonist)
